Organism: Homo sapiens
Source: TFLink, small-scale evidence

Targets (43):
- ADAMTS1 (ADAM metallopeptidase with thrombospondin type 1 motif 1): chromatin immunoprecipitation assay, inferred by curator [GTRD, ReMap, TRRUST]; PMID 22514714, 29087512, 29126285, 27924024
- ADRB2 (adrenoceptor beta 2): inferred by curator [TRRUST]; PMID 29087512, 17996646
- ALDH1A1 (aldehyde dehydrogenase 1 family member A1): chromatin immunoprecipitation assay, inferred by curator [GTRD, ReMap, TRRUST]; PMID 22144423, 29087512, 29126285, 27924024
- APC (APC regulator of Wnt signaling pathway): chromatin immunoprecipitation assay, inferred by curator [GTRD, TRRUST]; PMID 27924024, 29087512, 22907428
- AXL (AXL receptor tyrosine kinase): chromatin immunoprecipitation assay, inferred by curator [GTRD, ReMap, TRRUST]; PMID 29126285, 29087512, 23077658, 27924024
- BRCA1 (BRCA1 DNA repair associated): chromatin immunoprecipitation assay, inferred by curator [ReMap, TRRUST]; PMID 29087512, 29126285, 21406404
- CCND1 (cyclin D1): chromatin immunoprecipitation assay, inferred by curator [GTRD, ReMap, TRRUST]; PMID 29126285, 20132185, 27924024, 21697275, 29087512
- CCNE1 (cyclin E1): chromatin immunoprecipitation assay, inferred by curator [GTRD, TRRUST]; PMID 29087512, 27924024, 20132185
- CDH1 (cadherin 1): chromatin immunoprecipitation assay, inferred by curator [GTRD, ReMap, TRRUST]; PMID 21685935, 29087512, 29126285, 27924024
- CDKN1A (cyclin dependent kinase inhibitor 1A): chromatin immunoprecipitation assay, inferred by curator [GTRD, ReMap, TRRUST]; PMID 29126285, 21629038, 22956625, 27924024, 29087512
- CDKN2A (cyclin dependent kinase inhibitor 2A): chromatin immunoprecipitation assay, inferred by curator [GTRD, ReMap, TRRUST]; PMID 29087512, 29126285, 27924024, 23289480
- CDKN2B (cyclin dependent kinase inhibitor 2B): chromatin immunoprecipitation assay, inferred by curator [GTRD, ReMap, TRRUST]; PMID 29087512, 29126285, 27924024, 21697275
- CIITA (class II major histocompatibility complex transactivator): chromatin immunoprecipitation assay, inferred by curator [GTRD, TRRUST]; PMID 17911618, 29087512, 27924024, 21266852
- CPEB1 (cytoplasmic polyadenylation element binding protein 1): chromatin immunoprecipitation assay, inferred by curator [GTRD, ReMap, TRRUST]; PMID 29087512, 23788032, 29126285, 27924024
- DACT3 (dishevelled binding antagonist of beta catenin 3): chromatin immunoprecipitation assay, inferred by curator [GTRD, ReMap, TRRUST]; PMID 22144423, 29087512, 29126285, 27924024
- FBXO32 (F-box protein 32): chromatin immunoprecipitation assay, inferred by curator [GTRD, ReMap, TRRUST]; PMID 29126285, 21546904, 27924024, 29087512, 24213577
- FOXC1 (forkhead box C1): chromatin immunoprecipitation assay, inferred by curator [GTRD, ReMap, TRRUST]; PMID 21465172, 29087512, 29126285, 27924024
- FZR1 (fizzy and cell division cycle 20 related 1): chromatin immunoprecipitation assay, inferred by curator [ReMap, TRRUST]; PMID 21685935, 29087512, 29126285
- HDAC1 (histone deacetylase 1): chromatin immunoprecipitation assay, inferred by curator [ReMap, TRRUST]; PMID 29087512, 29126285, 20132185
- HOXB13 (homeobox B13): chromatin immunoprecipitation assay, inferred by curator [GTRD, ReMap, TRRUST]; PMID 22808286, 29087512, 29126285, 27924024
- IGFBP1 (insulin like growth factor binding protein 1): chromatin immunoprecipitation assay, inferred by curator [GTRD, ReMap, TRRUST]; PMID 21903722, 29087512, 29126285, 27924024
- KPNB1 (karyopherin subunit beta 1): chromatin immunoprecipitation assay, inferred by curator [GTRD, ReMap, TRRUST]; PMID 29087512, 24132643, 29126285, 27924024
- MMP2 (matrix metallopeptidase 2): chromatin immunoprecipitation assay, inferred by curator [GTRD, ReMap, TRRUST]; PMID 21629038, 29087512, 29126285, 27924024
- MST1 (macrophage stimulating 1): chromatin immunoprecipitation assay, inferred by curator [GTRD, TRRUST]; PMID 29087512, 24499724, 27924024
- MYC (MYC proto-oncogene, bHLH transcription factor): chromatin immunoprecipitation assay, inferred by curator [GTRD, ReMap, TRRUST]; PMID 29087512, 23079660, 29126285, 27924024
- PAX8 (paired box 8): chromatin immunoprecipitation assay, inferred by curator [GTRD, ReMap, TRRUST]; PMID 29087512, 29126285, 27924024, 21289264
- PBX1 (PBX homeobox 1): chromatin immunoprecipitation assay, inferred by curator [GTRD, TRRUST]; PMID 21903722, 29087512, 27924024
- PCNA (proliferating cell nuclear antigen): chromatin immunoprecipitation assay, inferred by curator [ReMap, TRRUST]; PMID 21629038, 29087512, 29126285
- PEBP1 (phosphatidylethanolamine binding protein 1): inferred by curator [TRRUST]; PMID 29087512, 22505648
- PIP5K1C (phosphatidylinositol-4-phosphate 5-kinase type 1 gamma): chromatin immunoprecipitation assay, inferred by curator [ReMap, TRRUST]; PMID 29087512, 29126285, 21216957
- POLR3D (RNA polymerase III subunit D): chromatin immunoprecipitation assay, inferred by curator [GTRD, ReMap, TRRUST]; PMID 29087512, 29126285, 27924024, 18852463
- PRL (prolactin): chromatin immunoprecipitation assay, inferred by curator [ReMap, TRRUST]; PMID 21903722, 29087512, 29126285
- PTEN (phosphatase and tensin homolog): chromatin immunoprecipitation assay, inferred by curator [GTRD, ReMap, TRRUST]; PMID 22956625, 29087512, 29126285, 27924024
- RPLP0 (ribosomal protein lateral stalk subunit P0): chromatin immunoprecipitation assay, inferred by curator [ReMap, TRRUST]; PMID 29087512, 29126285, 17676662
- RUNX3 (RUNX family transcription factor 3): chromatin immunoprecipitation assay, inferred by curator [GTRD, HTRI, ReMap, TRRUST]; PMID 22222375, 18430739, 29126285, 20631058, 27924024, 29087512 and 1 more
- SATB1 (SATB homeobox 1): chromatin immunoprecipitation assay, inferred by curator [GTRD, ReMap, TRRUST]; PMID 29087512, 21232178, 29126285, 27924024
- SFRP1 (secreted frizzled related protein 1): chromatin immunoprecipitation assay, inferred by curator [GTRD, ReMap, TRRUST]; PMID 21515604, 29087512, 29126285, 27924024
- SNAI2 (snail family transcriptional repressor 2): chromatin immunoprecipitation assay, inferred by curator [GTRD, ReMap, TRRUST]; PMID 29087512, 29126285, 27924024, 23836662
- SSTR1 (somatostatin receptor 1): chromatin immunoprecipitation assay, inferred by curator [GTRD, ReMap, TRRUST]; PMID 22144423, 29087512, 29126285, 27924024
- STK4 (serine/threonine kinase 4): chromatin immunoprecipitation assay, inferred by curator [GTRD, ReMap, TRRUST]; PMID 29126285, 29087512, 24499724, 27924024
- TP53 (tumor protein p53): chromatin immunoprecipitation assay, inferred by curator [ReMap, TRRUST]; PMID 24006445, 29087512, 29126285, 20132185
- TWIST1 (twist family bHLH transcription factor 1): chromatin immunoprecipitation assay, inferred by curator [GTRD, ReMap, TRRUST]; PMID 29087512, 29126285, 27924024, 23836662
- VDR (vitamin D receptor): chromatin immunoprecipitation assay, inferred by curator [GTRD, TRRUST]; PMID 23424038, 29087512, 27924024

Transcription factor: EZH2 (enhancer of zeste 2 polycomb repressive complex 2 subunit)
